Gene set: TG(14:0/18:1(11Z)/20:5(5Z,8Z,11Z,14Z,17Z))
Species: Homo sapiens
Database: Harmonizome dataset HMDB Metabolites of Enzymes
Link: http://www.hmdb.ca/metabolites/HMDB42357
Set type: metabolite
Association: protein-metabolite associations by manual literature curation
Measurement: association by literature curation

Genes (34):
CEL PNPLA4 APOC3 APOA4 LPL MOGAT1 DGAT1 P4HB MOGAT3 PNLIPRP1 LIPF CPT2 MTTP CETP APOA1 CPT1B PNLIPRP2 APOA5 APOB LIPA CPT1A PNPLA3 APOE LIPE CES1
MOGAT2 PLB1 SLC27A1 LIPG PNLIP LIPC CD36 DGAT2 MGLL
